# CYP4F22

Organism: Homo sapiens
Source: Harmonizome dataset Pathway Commons Protein-Protein Interactions
Set type: interacting protein
Association: protein-protein associations from low-throughput or high-throughput protein-protein interaction data
Measurement: association by data aggregation

cytochrome P450, family 4, subfamily F, polypeptide 22. This gene encodes a member of the cytochrome P450 superfamily of enzymes. The cytochrome P450 proteins are monooxygenases which catalyze many reactions involved in drug metabolism and synthesis of cholesterol, steroids and other lipids. This gene is part of a cluster of cytochrome P450 genes on chromosome 19 and encodes an enzyme thought to play a role in the 12(R)-lipoxygenase pathway. Mutations in this gene are the cause of ichthyosis lamellar type 3. [provided by RefSeq, Jul 2008] (NCBI Entrez Gene Database, 126410)

Genes (1):
UBC

Link: http://www.ncbi.nlm.nih.gov/gene/126410
